Phenotype: odorant chemosensory response variant
Species: Caenorhabditis elegans
Database: WormBase phenotype annotations
Description: Animals exhibit variations in the chemosensory response to volatile organic compounds compared to control.
Identifier: WBPhenotype:0001048
Parent terms: is a chemosensory response variant
Child terms with annotated genes: odorant adaptation variant (16); odorant positive chemotaxis variant (78); odorant negative chemotaxis variant (36); odorant discrimination defective (2)

Genes whose perturbation gives this phenotype (9):
- dyf-2 (WD repeat-containing protein dyf-2): (allele) WBPaper00028470
- odr-2 (Homolog of Odr-2 (Two);Protein quiver;Protein sleepless): (allele) WB:WBVar00090303
- hsp-90 (Heat shock protein 90): (allele) WB:WBVar00095113
- odr-5: (allele) WB:WBVar00088386
- odr-1 (guanylate cyclase): (allele) WB:WBVar00090300
- unc-80 (Protein unc-80): (allele) WB:WBVar00143879
- unc-79 (Uncoordinated protein 79): (allele) WB:WBVar00143719
- odr-4 (Odorant response abnormal protein 4): (allele) WB:WBVar00090358
- odr-3 (Guanine nucleotide-binding protein alpha-17 subunit): (allele) WB:WBVar00090361

Further genes annotated to more specific terms (107):
- adp-1
- arr-1 (Beta-arrestin arr-1)
- atp-3 (Oligomycin sensitivity conferral protein)
- casy-1 (Calsyntenin C-terminal domain-containing protein;Secreted calsyntenin-1)
- cat-2 (Biopterin-dependent aromatic amino acid hydroxylase family profile domain-containing protein;Tyrosine 3-monooxygenase)
- cdkr-3 (CDK5RAP3 protein homolog)
- ceh-36 (Homeobox protein ceh-36)
- che-11 (WD_REPEATS_REGION domain-containing protein)
- che-13 (Intraflagellar transport protein che-13)
- che-2 (WD_REPEATS_REGION domain-containing protein)
- che-3 (Cytoplasmic dynein 2 heavy chain 1)
- che-7 (Innexin)
- cng-1 (Cyclic nucleotide-binding domain-containing protein)
- cng-3 (Cyclic nucleotide-binding domain-containing protein)
- ctbp-1 (C-terminal-binding protein 1)
- daf-10 (Intraflagellar transport protein 122 homolog)
- daf-11 (Receptor-type guanylate cyclase daf-11;guanylate cyclase)
- daf-12 (Nuclear hormone receptor HR3;Nuclear hormone receptor family member daf-12)
- daf-16 (Forkhead box protein O)
- daf-2 (Insulin-like receptor subunit beta;Protein kinase domain-containing protein;receptor protein-tyrosine kinase)
- daf-25 (Dauer abnormal formation protein 25)
- daf-7 (Dauer larva development regulatory growth factor daf-7)
- dgk-1 (Diacylglycerol kinase)
- dos-1 (Delta and osm-11 homolog protein 1)
- dos-2 (Delta and OSM-11-like)
- eat-3 (Dynamin-like GTPase OPA1, mitochondrial)
- eat-4 (Major facilitator superfamily (MFS) profile domain-containing protein;putative vesicular glutamate transporter eat-4)
- egl-32
- egl-4 (cGMP-dependent protein kinase;cGMP-dependent protein kinase egl-4)
- egli-1 (Transmembrane protein 41 homolog)
- exp-1 (Gamma-aminobutyric acid receptor exp-1)
- F10C2.10 (ncRNA)
- F10C2.3 (Sulfatase domain-containing protein)
- frh-1 (Frataxin, mitochondrial)
- fzo-1 (Transmembrane GTPase fzo-1)
- gcy-22 (Receptor-type guanylate cyclase gcy-22)
- gcy-28 (Receptor-type guanylate cyclase gcy-28)
- glp-1 (glp-1/Notch intracellular domain)
- glt-7 (Amino acid transporter)
- gpb-1 (Guanine nucleotide-binding protein subunit beta-1;WD_REPEATS_REGION domain-containing protein)
- gpc-1 (Guanine nucleotide-binding protein subunit gamma)
- gpc-2 (G protein gamma domain-containing protein)
- grk-1 (G protein-coupled receptor kinase 1)
- grk-2 (G protein-coupled receptor kinase 2)
- heri-1 (Chromo domain-containing protein)
- hyls-1 (Centriolar and ciliogenesis-associated protein hyls-1;Hydrolethalus syndrome protein 1 homolog)
- inx-19 (Innexin-19)
- itr-1 (Inositol 1,4,5-trisphosphate receptor itr-1)
- kap-1 (Kinesin-associated protein)
- lag-2 (Protein lag-2)
- let-60 (Ras protein let-60)
- lim-4 (LIM/homeobox protein lim-4)
- lin-12 (lin-12/Notch intracellular domain)
- lin-45 (Raf homolog serine/threonine-protein kinase)
- lst-1 (Lateral signaling target 1 protein)
- mec-2 (Band 7 domain-containing protein;Mechanosensory protein 2)
- mek-2 (Dual specificity mitogen-activated protein kinase kinase mek-2)
- mpk-1 (Mitogen-activated protein kinase mpk-1)
- myrf-1 (Myelin regulatory factor homolog 1, N-terminal)
- nlg-1 (Carboxylesterase type B domain-containing protein;Neuroligin-1)
- nrf-5 (Nose resistant to fluoxetine protein 5)
- nsy-1 (Mitogen-activated protein kinase kinase kinase nsy-1;mitogen-activated protein kinase kinase kinase)
- ocr-2 (Ion transport domain-containing protein)
- odr-10 (Serpentine receptor class r-10)
- odr-6
- odr-7 (Nuclear hormone receptor family member odr-7)
- odr-8 (Ufm1-specific protease)
- olrn-1 (G_PROTEIN_RECEP_F1_2 domain-containing protein)
- osm-1 (Intraflagellar transport protein osm-1)
- osm-11 (Notch ligand osm-11)
- osm-3 (Osmotic avoidance abnormal protein 3)
- osm-5 (Intraflagellar transport protein 88 homolog)
- osm-6 (Intraflagellar transport protein 52 C-terminal domain-containing protein)
- osm-7 (uncharacterized protein)
- osm-9 (Ion transport domain-containing protein)
- oxi-1 (Ubiquitin-protein ligase E3B)
- pde-1 (Phosphodiesterase;putative 3',5'-cyclic phosphodiesterase pde-1)
- pde-2 (putative 3',5'-cyclic phosphodiesterase pde-2)
- pde-3 (Phosphodiesterase;putative 3',5'-cyclic phosphodiesterase pde-3)
- pde-5 (putative 3',5'-cyclic phosphodiesterase pde-5)
- pkc-1 (Protein kinase C;Protein kinase C-like 1B)
- pmp-4 (ABC transporter domain-containing protein)
- ptc-1 (Protein patched homolog 1;SSD domain-containing protein)
- qua-1 (Protein qua-1)
- R13H8.3 (ncRNA)
- R13H8.4 (ncRNA)
- R13H8.5 (ncRNA)
- R13H8.6
- rgs-3 (RGS domain-containing protein;Regulator of G-protein signaling rgs-3)
- rpi-2 (Protein XRP2)
- scc-2 (Nipped-B-like protein scc-2)
- selt-1.1 (Thioredoxin reductase-like selenoprotein T homolog selt-1.1)
- ser-1 (G-protein coupled receptors family 1 profile domain-containing protein)
- ser-5 (G-protein coupled receptors family 1 profile domain-containing protein)
- slo-1 (BK channel;Calcium-activated potassium channel slo-1)
- str-2 (Serpentine receptor class r-10)
- tax-2 (Cyclic nucleotide-binding domain-containing protein)
- tax-4 (Cyclic nucleotide-gated channel)
- tax-6 (Serine/threonine-protein phosphatase 2B catalytic subunit)
- uba-5 (Ubiquitin-like modifier-activating enzyme 5)
- unc-44 (AO66 ankyrin;Ankyrin-2;Trans-sialidase;UNC-44;ZU5 domain-containing protein)
- vha-6 (V-type proton ATPase 116 kDa subunit a 3)
- W02B3.8 (ncRNA)
- wdr-60 (WD Repeat protein)
- Y48G1A.8
- ZK507.7 (ncRNA)
- ZK507.t1 (tRNA-Asn)
